# NR0B1 (nuclear receptor subfamily 0 group B member 1)

Organism: Homo sapiens
Source: ChEA3 tissue library, adipose
Content: genes co-expressed with the factor in samples of this tissue

Co-expressed genes (300):
ZNF280A, MMP3, CXCL1, IL1B, MMP10, CSF3, IL24, NKAIN1, FGF19, SERPINB4, MMP1, CXCL3, IL1A, PLAU, CSF2, LCE3D, CXCL5, WTAPP1, SERPINA9, HMGA2, TFPI2, EREG, CDCP1, ZIC2, COXFA4L3,
CTSL, CXCL6, CES5A, E2F7, CALCA, RP11-404P21.8, FOXQ1, TAGLN3, PHLDA1, AC073135.3, IL11, PDCL3P3, LIF, PTGS2, CXCL8, ACOD1, SERPINB2, B3GALNT2P1, PNLIPRP3, GPR68, IL6, HMGA1P1, LPXN, TMEM233, CAMK1G,
PSME2P2, SNRPFP1, NRG1, CEACAMP9, GDNF, ADORA2A, GS1-184P14.2, PMAIP1, SCG5, LRRC15, POU2F2, SH2D5, RP11-312J18.5, MSANTD3, AC007919.18, PAQR3, GGTLC1, MFSD2B, SERPINB8, STEAP1B, RPSAP44, RND3, IVL, SPRR2D, SMS,
COL10A1, KB-1396H2.2, EIF1AD, NAMPTP1, SLC35F2, RAB27B, GFPT2, CNIH3, TAC1, CEND1, IL36G, LIMK1, TXNP5, EPHB1, SLC16A6, FAM81A, TMA16P1, SPOCD1, BEX2, ANPEP, CHRNA9, PLEK2, NHLH2, SLC6A15, GJA3,
AC013470.6, STC1, RPL36AP15, HSPE1P3, IL36RN, AC098614.2, UCN2, RP11-3J10.7, STEAP3, HNRNPC, WDR45BP1, VGF, ALX1, RP11-82H13.2, CTD-2014B16.2, CRELD2, COL7A1, DCLK3, LRRC17, H2AC4, RP11-756P10.1, H4C1, RIPK2, GDF15, HMGA1,
CD274, NAMPTP3, TMEM132A, C10orf55, TRIM36, IL12A, ACP7, FOSL1, BEX1, HMGN2P31, FDX1P1, NT5E, RIN1, GSTO1, AD000091.3, BDKRB2, CLDN11, GPRIN1, GPR75-ASB3, RP11-107F6.4, HGF, RP11-432N13.2, C6orf58, ATP2B1, RPL24P7,
CIP2A, TUBB3, AFP, ODC1, TMEM132B, CALR, SQOR, MMP14, WNT7B, H2AC15, RGS20, SQSTM1, H2BC17, DBF4, NAGS, ARSI, RP11-345J13.1, CLGN, PLIN3, CLIC1, EEF1B2P6, CDCA2, AHRR, BDKRB1, SLC43A3,
IER3, RAN, MFSD2A, H2AC20, FRG2FP, TIMCCP1, IL6STP1, HMSD, SMIM21, CKAP2L, ELFN2, AP000936.1, MMP12, H2AC19, SLC22A31, CORO2B, H2BC11, SYTL5, TSR1, CDC25A, DNER, GLIS3, ELOVL4, ITGA2, NCAPG,
NETO2, PDLIM4, RP11-28O3.1, SLC39A14, RP11-760D2.10, SPC24, UTP18, ATP13A3, PID1, TAF9, YWHAZP6, NPM1, SH2B3, GLDC, INHBA, NCS1, FTH1, HSPH1, ZWILCH, FJX1, RFX8, WDHD1, ABCC2, PHLDA2, AC104843.3,
KCNMA1, MANF, BMS1P15, HPDL, TTK, SLC10A4, KIF18A, NRAS, SACK1G, XXBAC-BPG246D15.9, ASPHD1, CCNE1, LIPT1P1, BUB1, CLDN12, ADTRP, RP5-961K14.1, POLE2, POLR3G, H2BC3, CDCA4, AC010091.1, TSGA10IP, MRPL50P2, LRRC59,
RP5-1009N12.1, HASPIN, FBLL1, RUVBL2, OXCT2, BRCA2, TRPV2, EHF, TOR3A, NPM3, RPS17P5, HMGB1P20, CDK4, SOCS6, CCT6A, CLIP2, IL13RA2, ASPM, PSMD2, VARS1, SKA3, TCEAL7, COTL1, PDIA4, TRIM28,
KNL1, RP11-393N4.2, AGPAT5, PLEKHG4, EVA1A, CCT2, SHISAL1, HAS2, XRCC5, GPR39, RPN1, MELK, ZNF697, PACC1, KIF15, H2AC14, SYNJ2, TRIP13, WTAP, LOC102724560, IPO5, AC011043.2, AC011841.1, CKS2, RP11-60C6.5
